# fads1

Organism: Homo sapiens
Source: Harmonizome dataset GeneRIF Biological Term Annotations
Set type: biological term
Association: gene-biological term associations from literature-supported statements describing functions of genes
Measurement: association by literature curation

fatty acid desaturase 1. The protein encoded by this gene is a member of the fatty acid desaturase (FADS) gene family. Desaturase enzymes regulate unsaturation of fatty acids through the introduction of double bonds between defined carbons of the fatty acyl chain. FADS family members are considered fusion products composed of an N-terminal cytochrome b5-like domain and a C-terminal multiple membrane-spanning desaturase portion, both of which are characterized by conserved histidine motifs. This gene is clustered with family members FADS1 and FADS2 at 11q12-q13.1; this cluster is thought to have arisen evolutionarily from gene duplication based on its similar exon/intron organization. [provided by RefSeq, Jul 2008] (NCBI Entrez Gene Database, 3992)

Genes (5):
- ELOVL2 (ELOVL fatty acid elongase 2)
- FADS2 (fatty acid desaturase 2)
- ELOVL5 (ELOVL fatty acid elongase 5)
- DCHS2 (dachsous cadherin-related 2)
- FADS1 (fatty acid desaturase 1)
